Set: PMC3004331__F3
Species: Homo sapiens
Database: Harmonizome dataset PFOCR Pathway Figure Associations 2024
Description: Differential host transcriptional responses within the acute-phase response pathway in r1918-infected WT, TNFRKO, and IL1RKO mice at 1, 3, and 5 dpi (Pathway Figure Optical Character Recognition, )
Study: PMC3004331
Link: https://pfocr.wikipathways.org/figures/PMC3004331__F3.html
Set type: pathway
Association: protein-pathway associations extracted from figures in published literature
Measurement: association by literature curation

Genes (30):
- AGT (angiotensinogen)
- AHSG (alpha 2-HS glycoprotein)
- APOH (apolipoprotein H)
- C2 (complement C2)
- C3 (complement C3)
- C5 (complement C5)
- CP (ceruloplasmin)
- ECSIT (ECSIT signaling integrator)
- ELK1 (ETS transcription factor ELK1)
- F2 (coagulation factor II, thrombin)
- FGA (fibrinogen alpha chain)
- FGB (fibrinogen beta chain)
- FGG (fibrinogen gamma chain)
- FN1 (fibronectin 1)
- HAMP (hepcidin antimicrobial peptide)
- HP (haptoglobin)
- HPX (hemopexin)
- HRG (histidine rich glycoprotein)
- LBP (lipopolysaccharide binding protein)
- MTOR (mechanistic target of rapamycin kinase)
- MYD88 (MYD88 innate immune signal transduction adaptor)
- PDK1 (pyruvate dehydrogenase kinase 1)
- SERPINA1 (serpin family A member 1)
- SERPINA3 (serpin family A member 3)
- SOD2 (superoxide dismutase 2)
- STAT3 (signal transducer and activator of transcription 3)
- TF (transferrin)
- TRADD (TNFRSF1A associated via death domain)
- TRAF6 (TNF receptor associated factor 6)
- VWF (von Willebrand factor)
